microRNA set: RP11-227D2.3
Species: Homo sapiens
Database: miEAA, NPInter precursor

microRNAs (1):
- hsa-mir-411
